# very-long-chain 3-oxoacyl-CoA reductase activity

Organism: Canis lupus familiaris
Source: Gene Ontology annotations
Aspect: molecular function
Evidence codes: IEA electronic annotation

Catalysis of the reaction: a very-long-chain (3R)-3-hydroxyacyl-CoA + NADP+ = a very-long-chain 3-oxoacyl-CoA + H+ + NADPH. This reaction is the second (reduction) step of the four-step fatty acid elongation cycle in the endoplasmic reticulum that extends fatty acids of C-16 or longer with an additional 2-C unit.

Genes annotated directly (1):
- HSD17B12 (hydroxysteroid 17-beta dehydrogenase 12): enables, IEA

Identifier: GO:0141040
Parent terms: is a oxidoreductase activity, acting on the CH-OH group of donors, NAD or NADP as acceptor
